Organism: Homo sapiens
Source: Enrichr library UK Biobank GWAS v1
Set type: genes mapped to variants associated with a trait
Resource: https://www.ukbiobank.ac.uk/tag/gwas/

Genes (681):
AADAT, AAK1, ABCB7, ABHD14A, ABHD17C, ACAN, ACOT11, ACOXL, ACSS1, ACSS2, ACYP2, ADAMTS10, ADAMTS17, ADAMTSL3, ADARB1, ADCY4, ADCY9, ADGRB2, ADGRG6, ADGRL2, ADGRL3, ADK, AFF3, AGAP1, AGBL4,
AHCY, AK5, AKAP6, AKAP7, ALDH2, ALKAL2, ALPK1, ANAPC10, ANAPC4, ANGPTL7, ANKRD11, ANKRD26, ANKRD31, ANKRD6, ANKS1B, AP3B1, APC, ARHGAP15, ARHGEF12, ARHGEF26, ARPP21, ARSJ, ASIC2, ASXL3, ATAD2B,
ATAD5, ATG4B, ATP2A2, ATP2B1, ATP7A, ATRX, AUTS2, AXIN1, BAG6, BANK1, BBS1, BCKDHB, BCL11B, BCL2, BCL7A, BDNF, BHLHE22, BICDL1, BLK, BMP6, BNC2, BNIPL, BORCS7, BPTF, BRINP3,
BRPF3, BRWD3, BSN, C12orf42, C14orf39, C2orf69, C4orf33, C6orf15, C9orf153, CABLES1, CACNA1C, CACNB2, CACUL1, CADM2, CADPS, CADPS2, CALCB, CALCR, CALN1, CAMK1G, CAMK2N2, CAMKMT, CARMIL1, CASK, CBFA2T2,
CBLL2, CBLN4, CCDC171, CCDC71, CCDC85A, CCDC91, CCND1, CCND2, CCND3, CCNE1, CCNH, CD151, CDC16, CDC25A, CDH11, CDH13, CDH20, CDH7, CDK11B, CDK5RAP2, CDK6, CDKAL1, CELF1, CENPC, CENPW,
CEP120, CGGBP1, CHCHD7, CHFR, CHRDL1, CIT, CITED2, CKB, CNBD2, CNNM2, CNTNAP4, COBLL1, COPG1, CORO1B, COX6A1, CPNE4, CPS1, CRH, CRIM1, CRTAC1, CRTC1, CSF2, CSMD2, CTBP2, CTNNAL1,
CUX2, CWH43, CXXC5, CYBRD1, CYSLTR1, CYTH1, DACH2, DAGLB, DAXX, DCAF8L2, DCST2, DCUN1D4, DDAH1, DDC, DEFB112, DGKH, DICER1, DIDO1, DIPK2B, DIRC3, DIS3L2, DLEU7, DLG2, DLK1, DMD,
DNAH10, DNAH14, DNAJB4, DNAJC1, DNM3, DOCK11, DOCK3, DPYD, DPYSL4, DUSP6, E2F1, E2F7, EBF2, EDA2R, EDNRB, EFEMP1, EFNA5, EFR3B, EHBP1, EIF3C, ELAVL2, EMC3, EPB41L4B, EPHA3, EPPK1,
ERBB4, ERI1, ESR1, ETAA1, ETS2, ETV5, EXOSC10, EXOSC9, EYS, FAF1, FAIM2, FAM182B, FAM220A, FANCL, FARS2, FBXL17, FBXO27, FBXO4, FBXW11, FGF16, FGF18, FHIT, FIBCD1, FLT3, FNDC3B,
FNIP1, FOXO3, FOXP1, FOXP2, FPGT-TNNI3K, FSHB, FTO, GABBR1, GABRB3, GAK, GALNTL6, GATB, GBE1, GCKR, GDF5, GFRA2, GHR, GINS1, GIPR, GIT1, GMDS, GNA12, GNAT2, GNGT1, GNPDA2,
GP2, GPC6, GPR26, GPR61, GRIA1, GRID1, GRM4, GRP, GSDMC, GTF3A, GTPBP2, GYPA, H2BC6, HAGHL, HAPSTR1, HEXIM2, HEY2, HEYL, HHLA2, HINT1, HIVEP1, HIVEP3, HLA-DOB, HLA-DQB1, HMGA2,
HNF1A, HNF4G, HOMEZ, HPCAL1, HR, HS6ST3, HSD17B12, HTR1A, HUWE1, ID4, IGF1R, IGF2BP1, IGF2BP2, IL13RA1, IL27, ILF3, ILRUN, INS, INS-IGF2, INSR, IPO9, IQSEC1, IRX1, ISCA1, ISL1,
ITCH, ITGAL, ITIH3, ITM2A, ITPK1, ITPR2, ITSN2, JADE2, JAZF1, JHY, KANSL1, KAT6B, KCNB2, KCND3, KCNE4, KCNH2, KCNJ15, KCNK3, KCNQ1, KCNT2, KCTD15, KDM2A, KDM2B, KIT, KLF16,
KLF7, KLHL20, KLHL24, KMT5A, KNTC1, KRTAP4-16, KRTAP4-9, KSR2, L3MBTL3, LCORL, LDLRAD4, LIN28B, LINGO1, LINGO2, LMO3, LMX1B, LONRF2, LRFN2, LRFN5, LRP1B, LRRTM4, LTBP1, LUZP1, LYZL4, MACF1,
MACROD2, MAD1L1, MAGEE1, MAML3, MAN1A1, MAP2K5, MAP7D1, MAST3, MAST4, MC4R, MCHR2, MCPH1, MDGA2, MED13L, MED23, MEF2C, METAP1D, METTL15, METTL4, MEX3A, MGA, MGMT, MIB2, MLXIP, MMS22L,
MPPED2, MSMP, MTMR11, MUCL3, MVK, MYO19, MYO1H, NANP, NCALD, NCKAP5, NCOA6, NCOR2, NDUFV1, NECTIN2, NEDD1, NEGR1, NEO1, NEXMIF, NFAT5, NFIC, NFIL3, NFKBIA, NFU1, NHSL3, NKAIN2,
NLGN1, NOCT, NOTCH4, NPC1, NPC2, NR1I2, NR2F1, NR3C1, NREP, NRP1, NRXN3, NSUN3, NTAN1, NTNG1, NTRK2, NUCKS1, NUDT12, NUDT6, OLFM4, OPCML, OPRM1, OPTC, OR12D2, OTOL1, OTUD7B,
P2RY10, PA2G4, PABPC4L, PACRG, PACS1, PAH, PAPPA, PAPPA2, PARD3B, PARK7, PATJ, PAX2, PBDC1, PBX2, PC, PCDH17, PCDH18, PCDH7, PCDH9, PCSK1, PCSK5, PDCD6, PDE1A, PDE1C, PDE2A,
PDE4B, PDILT, PDZRN4, PEX2, PHACTR1, PHC2, PHC3, PIEZO1, PIK3C3, PIK3R1, PINX1, PIP5K1B, PITPNM2, PKD1, PKHD1, PLA2G6, PLAG1, PLEKHA1, PLPP3, PMFBP1, PNPLA1, POC5, POM121C, POMC, PPARD,
PPFIA3, PPIL6, PPL, PPP1CB, PPP6R3, PRKD1, PRKG2, PRMT6, PRPH2, PRR13, PRRC2A, PRSS16, PSD4, PSMD7, PTBP2, PTCH1, PTGFR, PTPN14, PTPRJ, PURG, PWP1, QKI, RAB11FIP4, RAB27B, RABEP1,
RABGAP1L, RAD54B, RALY, RALYL, RANBP17, RAPGEF6, RAPGEFL1, RARB, RASGEF1B, RASGRF1, RBFOX1, RBL1, RBM19, RBM26, RBMS3, RCC1L, REEP2, REEP5, RELN, RHCG, RIT2, RNF144B, RPL6, RPP21, RPS24,
RPS6KA5, RPTOR, RRAS2, RRH, RSBN1L, RSU1, RTN4, RTN4RL1, SART1, SCAND3, SCGN, SCMH1, SCN4A, SCRIB, SEC16B, SEL1L, SELENOP, SEMA3F, SETBP1, SETD5, SGO1, SHROOM4, SHTN1, SKAP1, SKOR1,
SLBP, SLC15A5, SLC16A2, SLC16A7, SLC22A3, SLC25A37, SLC2A2, SLC30A10, SLC38A2, SLC39A11, SLC39A13, SLC39A8, SLC6A4, SLC8A1, SLCO1A2, SLF2, SLIT2, SMAD3, SMPD3, SNTA1, SNU13, SNX11, SNX19, SOCS2, SORCS3,
SOX5, SP9, SPATA17, SPATA18, SPHKAP, SPOCD1, SPRED1, SPRY4, SRRM2, SRSF9, SSBP2, ST7L, STC2, STX1B, STXBP6, SYT10, SYT14, SYT16, TAFA2, TAL1, TAOK2, TBL1XR1, TBX22, TCF7L2, TEAD1,
TENM2, TET2, TEX10, TEX29, TFAP2B, TGFB2, TIAM2, TLCD3B, TLR4, TMEFF2, TMEM160, TMEM161B, TMEM18, TMEM182, TMEM219, TMEM263, TMEM54, TMEM60, TNFSF13, TNKS, TNRC6A, TNRC6B, TOM1L1, TOX4, TP53,
TRA2A, TRAF3, TRIB1, TRIM13, TRIM27, TRIM39, TRIM66, TRIP12, TRPS1, TSEN15, TSNARE1, TTC1, TTC34, TUBG2, TYRO3, UBE2E3, UBE2V2, UBE3D, UBTF, UBXN7, ULK4, UNC79, UNCX, UPK3B, UTP18,
VGLL4, VIRMA, WBP2, WNK1, XXYLT1, YTHDF3, YWHAB, YWHAQ, ZBTB24, ZBTB38, ZBTB7B, ZC3H4, ZDHHC15, ZEB2, ZFAT, ZFHX3, ZFHX4, ZFP64, ZFYVE1, ZIC3, ZMIZ2, ZNF101, ZNF19, ZNF322, ZNF346,
ZNF800, ZRANB1, ZSCAN16, ZSCAN2, ZSCAN9, ZZEF1

Set: Weight 21002 raw
